# myelin maintenance

Organism: Mus musculus
Source: Gene Ontology annotations
Aspect: biological process
Evidence codes: IEA electronic annotation; IMP mutant phenotype; ISO sequence orthology; ISS sequence or structural similarity

The process of preserving the structure and function of mature myelin. This includes maintaining the compact structure of myelin necessary for its electrical insulating characteristics as well as the structure of non-compact regions such as Schmidt-Lantermann clefts and paranodal loops. This does not include processes responsible for maintaining the nodes of Ranvier, which are not part of the myelin sheath.

Genes annotated directly (7):
- Abcd1 (ATP-binding cassette, sub-family D member 1): involved in, IMP PMID:11875044; IMP PMID:15489218; IEA
- Abcd2 (ATP-binding cassette, sub-family D member 2): involved in, IMP PMID:15489218; IEA
- Cnp (2',3'-cyclic nucleotide 3' phosphodiesterase): involved in, IMP PMID:28076777
- Cxcr4 (C-X-C motif chemokine receptor 4): involved in, IMP PMID:20534485
- Degs1 (delta 4-desaturase, sphingolipid 1): involved in, ISS; ISO
- Degs1l (delta 4-desaturase, sphingolipid 1 like): involved in, ISO
- Epb41l3 (erythrocyte membrane protein band 4.1 like 3): involved in, IMP PMID:21966409

Further genes annotated to more specific terms (12):
Myrf Pten Akt2 Prx Sod1 Sh3tc2 Plec Ndrg1 Clu Pals1 Fa2h Akt1

Identifier: GO:0043217
Synonyms: myelin sheath maintenance
Parent terms: is a plasma membrane organization; part of myelination
Child terms with annotated genes: central nervous system myelin maintenance (4); peripheral nervous system myelin maintenance (9)
